GO term: MHC class Ib protein binding
Species: Mus musculus
Database: Gene Ontology annotations
Description: Binding to a major histocompatibility complex class Ib molecules.
Identifier: GO:0023029
Parent terms: is a MHC protein binding
Child terms with annotated genes: MHC class Ib protein binding, via antigen binding groove (2)
Aspect: molecular function
Evidence codes: IEA electronic annotation; ISO sequence orthology

Genes annotated directly (5):
- Tap1 (transporter 1, ATP-binding cassette, sub-family B (MDR/TAP)): enables, IEA; ISO
- Kir3dl1 (killer cell immunoglobulin-like receptor, three domains, long cytoplasmic tail, 1): enables, ISO
- Pirb (paired Ig-like receptor B): enables, ISO
- Tap2 (transporter 2, ATP-binding cassette, sub-family B (MDR/TAP)): enables, IEA; ISO
- Kir3dl2 (killer cell immunoglobulin-like receptor, three domains, long cytoplasmic tail, 2): enables, ISO

Further genes annotated to more specific terms (2):
- Cyrib (CYFIP related Rac1 interactor B)
- Klrd1 (killer cell lectin-like receptor, subfamily D, member 1)
